# central precocious puberty 2

Organism: Rattus norvegicus
Source: Rat Genome Database disease ontology annotations
Evidence codes: ISO sequence orthology; ISS sequence or structural similarity

A central precocious puberty that has material basis in heterozygous mutation on the paternal allele of the MKRN3 gene on chromosome 15q11.2.

Genes annotated directly (1):
- Mkrn3 (makorin, ring finger protein, 3): ISO from OMIM; ISO from ClinVar PMID:23738509; ISS from MouseDO

Identifier: DOID:0112309
Synonyms: CPPB2; MKRN3-RELATED CONDITION; MKRN3-RELATED DISORDERS
Parent terms: is a autosomal dominant disease; is a central precocious puberty
